# meningococcal meningitis

Organism: Drosophila melanogaster
Source: Alliance of Genome Resources disease annotations
Evidence codes: IEA electronic annotation

A bacterial meningitis that has material basis in Neisseria meningitidis infection.

Associated genes (4):
- CG9095 (uncharacterized protein): implicated via orthology, IEA based on CD46 (Hsa)
- Tehao (tehao): implicated via orthology, IEA based on TLR2 (Hsa), TLR4 (Hsa)
- Tl (Toll): implicated via orthology, IEA based on TLR2 (Hsa), TLR4 (Hsa)
- Toll-9 (Toll-9): implicated via orthology, IEA based on TLR2 (Hsa)

Identifier: DOID:0080176
Synonyms: meningococcic meningitis
Parent terms: is a Meningococcal Infections; is a bacterial meningitis
